Organism: Sus scrofa
Source: Gene Ontology annotations
Aspect: molecular function
Evidence codes: IBA biological aspect of ancestor; IEA electronic annotation; ISS sequence or structural similarity

Genes annotated directly (6):
- G3BP2 (G3BP stress granule assembly factor 2): enables, IBA; IEA
- SPATA18 (spermatogenesis associated 18): enables, IBA; IEA
- CGAS (cyclic GMP-AMP synthase): enables, ISS; IEA
- WNK1 (WNK lysine deficient protein kinase 1): enables, IEA; ISS
- TP53 (tumor protein p53): enables, ISS
- SURF6 (surfeit 6): enables, IBA; IEA

Genes annotated directly: enables, IEA (27):
NUP153, FXR1, CEP112, PGLYRP2, MSI1, FAM81A, RXRG, ALKBH5, MAVS, MECP2, SHISA5, TARDBP, CAPRIN1, BLNK, PRNP, NFE2L2, FMR1, MYOZ1, CCNT1, NLRP6, FUS, NUP98, NCK1, BRD3, UBQLN2,
SQSTM1, WNK3

Genes annotated directly: enables, IBA (6):
- CDCA2 (cell division cycle associated 2)
- EDC3 (enhancer of mRNA decapping 3)
- EDC4 (enhancer of mRNA decapping 4)
- LIAT1 (ligand of ATE1)
- MKI67 (marker of proliferation Ki-67)
- MYOZ3 (myozenin 3)

GO term: molecular condensate scaffold activity
Binding and bringing together two or more macromolecules in contact, permitting those molecules to organize as a molecular condensate.
Identifier: GO:0140693
Synonyms: phase separation nucleation activity; phase separation nucleator activity
Parent terms: is a protein-macromolecule adaptor activity
